# Hereditary Diffuse Gastric Adenocarcinoma

Organism: Homo sapiens
Source: DisGeNET, all sources
Class: Neoplastic Process

Score 0.1 to 0.3 (1):
CDH1

Score below 0.1, mostly text-mined (7):
- CTNNA1 (catenin alpha 1)
- FZR1 (fizzy and cell division cycle 20 related 1)
- APC (APC regulator of Wnt signaling pathway)
- MRC1 (mannose receptor C-type 1)
- ST8
- TP53 (tumor protein p53)
- PALB2 (partner and localizer of BRCA2)

UMLS: C4721859
